Organism: Homo sapiens
Source: DoRothEA, low-confidence levels D and E
Confidence scale: A (highest, curated) to E (lowest, predicted from motifs or co-expression)

Confidence E, positive mode of regulation (50):
- GPANK1 (G-patch domain and ankyrin repeats 1)
- C19orf44 (chromosome 19 open reading frame 44)
- ZNF263 (zinc finger protein 263)
- SAMM50 (SAMM50 sorting and assembly machinery component)
- ZSCAN21 (zinc finger and SCAN domain containing 21)
- ZC3H10 (zinc finger CCCH-type containing 10)
- RPUSD2 (RNA pseudouridine synthase domain containing 2)
- UCK1 (uridine-cytidine kinase 1)
- ZNF623 (zinc finger protein 623)
- NAXD (NAD(P)HX dehydratase)
- ZNF205 (zinc finger protein 205)
- TIAL1 (TIA1 cytotoxic granule associated RNA binding protein like 1)
- ZNF74 (zinc finger protein 74)
- HOMEZ (homeobox and leucine zipper encoding)
- C15orf40 (chromosome 15 open reading frame 40)
- DPF2 (double PHD fingers 2)
- APBA3 (amyloid beta precursor protein binding family A member 3)
- HSCB (HscB mitochondrial iron-sulfur cluster cochaperone)
- ZSCAN22 (zinc finger and SCAN domain containing 22)
- ZFP62 (ZFP62 zinc finger protein)
- USP6 (ubiquitin specific peptidase 6)
- BUD13 (BUD13 spliceosome associated protein)
- ZNF2 (zinc finger protein 2)
- EXOSC3 (exosome component 3)
- ZNF420 (zinc finger protein 420)
- WDCP (WD repeat and coiled coil containing)
- ZNF250 (zinc finger protein 250)
- PDRG1 (p53 and DNA damage regulated 1)
- RPP38 (ribonuclease P/MRP subunit p38)
- ZNF688 (zinc finger protein 688)
- RUFY1 (RUN and FYVE domain containing 1)
- TAF5 (TATA-box binding protein associated factor 5)
- RP9 (RP9 pre-mRNA splicing factor)
- CDAN1 (codanin 1)
- TTC9C (tetratricopeptide repeat domain 9C)
- METTL5 (methyltransferase 5, N6-adenosine)
- TMEM186 (transmembrane protein 186)
- BOD1 (biorientation of chromosomes in cell division 1)
- HTRA2 (HtrA serine peptidase 2)
- ZNF354A (zinc finger protein 354A)
- TUBD1 (tubulin delta 1)
- POLR2C (RNA polymerase II subunit C)
- MED17 (mediator complex subunit 17)
- THYN1 (thymocyte nuclear protein 1)
- WRNIP1 (WRN helicase interacting protein 1)
- ENKD1 (enkurin domain containing 1)
- DHX16 (DEAH-box helicase 16)
- ZNF830 (zinc finger protein 830)
- ZNF691 (zinc finger protein 691)
- PCGF1 (polycomb group ring finger 1)

Transcription factor: ZNF232 (zinc finger protein 232)
